# Alpha-beta T Cell Activation Involved in Immune Response (GO:0002287)

Organism: Homo sapiens
Source: Enrichr library GO Biological Process 2026
Set type: genes annotated to a Gene Ontology biological process
Resource: http://www.geneontology.org/

Genes (30):
- BATF (basic leucine zipper ATF-like transcription factor)
- CRACR2A (calcium release activated channel regulator 2A)
- EOMES (eomesodermin)
- GATA3 (GATA binding protein 3)
- HMGB1 (high mobility group box 1)
- IL10 (interleukin 10)
- IL18 (interleukin 18)
- IL18R1 (interleukin 18 receptor 1)
- IL18RAP (interleukin 18 receptor accessory protein)
- KMT2A (lysine methyltransferase 2A)
- LEF1 (lymphoid enhancer binding factor 1)
- MEN1 (menin 1)
- MYB (MYB proto-oncogene, transcription factor)
- PSMA1 (proteasome 20S subunit alpha 1)
- PSMA2 (proteasome 20S subunit alpha 2)
- PSMA3 (proteasome 20S subunit alpha 3)
- PSMA4 (proteasome 20S subunit alpha 4)
- PSMA5 (proteasome 20S subunit alpha 5)
- PSMA6 (proteasome 20S subunit alpha 6)
- PSMA7 (proteasome 20S subunit alpha 7)
- PSMB1 (proteasome 20S subunit beta 1)
- PSMB10 (proteasome 20S subunit beta 10)
- PSMB2 (proteasome 20S subunit beta 2)
- PSMB3 (proteasome 20S subunit beta 3)
- PSMB4 (proteasome 20S subunit beta 4)
- PSMB8 (proteasome 20S subunit beta 8)
- PSMB9 (proteasome 20S subunit beta 9)
- RORC (RAR related orphan receptor C)
- STAT4 (signal transducer and activator of transcription 4)
- TMEM98 (transmembrane protein 98)
